Cockayne syndrome
Homo sapiens, Rat Genome Database disease ontology annotations

A syndrome that is characterized by an abnormally small head size (microcephaly), a failure to gain weight and grow at the expected rate (failure to thrive) leading to very short stature, and delayed development.

Identifier: DOID:2962
Synonyms: Cockayne's syndrome; Dwarfism-Retinal Atrophy-Deafness Syndrome; Neill-Dingwall syndrome; Progeria Like Syndrome; Progeria-Like Syndromes; progeroid nanism
Parent terms: is a autosomal recessive disease; is a syndrome; is a Nervous System Heredodegenerative Disorders; is a Multiple Abnormalities; is a Dwarfism
Child terms with annotated genes: XFE progeroid syndrome (2); Cockayne syndrome A (1); Cockayne syndrome B (1); cerebrooculofacioskeletal syndrome (4)
Evidence codes: EXP inferred from experiment; IAGP association of genotype and phenotype; ISO sequence orthology; ISS sequence or structural similarity; TAS traceable author statement

Genes annotated directly (10):
- ERCC1 (ERCC excision repair 1, endonuclease non-catalytic subunit): IAGP from ClinVar PMID:23623389
- ERCC2 (ERCC excision repair 2, TFIIH core complex helicase subunit): ISO PMID:16904611
- ERCC3 (ERCC excision repair 3, TFIIH core complex helicase subunit): IAGP from ClinVar; IAGP from ClinVar PMID:16199547; IAGP from ClinVar PMID:16947863; 2 more
- ERCC4 (ERCC excision repair 4, endonuclease catalytic subunit): IAGP from ClinVar PMID:16199547; IAGP from ClinVar PMID:17183314; IAGP from ClinVar PMID:17576681; 6 more
- ERCC5 (ERCC excision repair 5, endonuclease): ISO PMID:15082767
- ERCC6 (ERCC excision repair 6, chromatin remodeling factor): EXP from CTD PMID:10739753; IAGP from ClinVar; IAGP from ClinVar PMID:18414213; 8 more
- ERCC8 (ERCC excision repair 8, CSA ubiquitin ligase complex subunit): EXP from CTD PMID:22466610; IAGP from ClinVar; IAGP from ClinVar PMID:14661080; 7 more
- GHR (growth hormone receptor): ISO PMID:17326724
- IGF1 (insulin like growth factor 1): ISO PMID:17326724
- XPA (XPA, DNA damage recognition and repair factor): ISO PMID:19114557
